microRNA set: TEAD-1-YAP complex
Species: Homo sapiens
Database: miEAA, miRPathDB GO Cellular component mature

microRNAs (1):
hsa-miR-548p
